Organism: Mus musculus
Source: MSigDB 2026.2.Mm, Mammalian Phenotype Ontology

Members (12):
Abi2, Agps, Ank2, Cryab, Crygs, Foxe3, Gbf1, Lgr4, Lim2, Lss, Nrcam, Pxdn

Set: MP_DISORGANIZED_SECONDARY_LENS_FIBERS
deformation or misalignment of the elongated cells that form the crystalline lens
Exact source: MP:0002579
